Gene set: Retinal detachments and defects
Species: Homo sapiens
Database: Enrichr library PheWeb 2019
Set type: genes mapped to variants associated with a trait
Resource: http://pheweb.sph.umich.edu/

Genes (13):
- DLEU1 (deleted in lymphocytic leukemia 1)
- DLEU7 (deleted in lymphocytic leukemia 7)
- DLG2 (discs large MAGUK scaffold protein 2)
- GHRHR (growth hormone releasing hormone receptor)
- LSAMP (limbic system associated membrane protein)
- PARP1 (poly(ADP-ribose) polymerase 1)
- PEX5L (peroxisomal biogenesis factor 5 like)
- RBMS3 (RNA binding motif single stranded interacting protein 3)
- RP11-127H5.1
- SCN1A (sodium voltage-gated channel alpha subunit 1)
- SEC61B (SEC61 translocon subunit beta)
- SOX2 (SRY-box transcription factor 2)
- ST3GAL1 (ST3 beta-galactoside alpha-2,3-sialyltransferase 1)
